RPB2
Saccharomyces cerevisiae, YeastEnrichr library PPI Hubs BioGRID 2018

Set type: interaction partners of the named gene

Genes (138):
RAD51 VAM6 BRE5 ESS1 SAM50 SSA1 RPB3 HPR1 MAE1 URA7 EMC5 MED6 ALG7 RPS5 ELP2 BCY1 RPB9 CYS4 SNR13 TFA1 HSP82 RPB10 MON1 SPT5 SNR3
TPK1 NFI1 SSB2 COQ9 VID24 RNA15 CRM1 PTC7 SUP35 RPB8 UBC5 RPS31 RGR1 GPP1 PAF1 USA1 PMP1 BIM1 KIN28 PUF2 PDP3 RSP5 RPL25 UBP3 TAF10
RPB4 TFG1 YEF3 DED81 ILS1 CUZ1 UFO1 SPT8 ISW1 MMS22 GFA1 TPI1 SRB5 IWR1 FUS3 HTA1 BUL2 TAF9 SAM1 RVB1 CCW12 GCN5 TFA2 SRB4 TFG2
RPB2 HSP104 RTP1 CLP1 RPN11 SPT4 SSU72 CDC73 TAF14 RPO26 TDH3 NPA3 UBC GIP3 TSA1 TMA19 HHT1 NNR2 CSE2 SUB2 CSE4 HSP42 RBS1 RTR1 POR1
YMR1 RPO21 TPK2 SSB1 RPB5 PUF3 RPS12 TIF4631 YTA7 RNA14 SET2 ASR1 RPB7 HHF1 PCF11 TAF5 LEO1 NRD1 ABD1 NAB3 SPT6 YRA1 ESP1 RPC82 AHP1
DSN1 RPL28 RTT103 GCN20 RTF1 TOM1 SPN1 SBP1 RPB11 NPL3 DHH1 SPT16 RVB2
